PCDHA5 (Homo sapiens): relations recorded in curated interaction databases

PCDHA5 interacts with CRK (IntAct) [PMID 17474147]; PCDHA10 (IntAct/BioGRID) [PMID 28514442]; RNF123 (BioGRID) [PMID 29676528].